# HES3 (hes family bHLH transcription factor 3)

Organism: Homo sapiens
Source: ChEA3 tissue library, colon
Content: genes co-expressed with the factor in samples of this tissue

Co-expressed genes (300):
DBX1, OTP, POU3F4, DBX2, SLITRK2, NEUROG1, INA, CFC1, IGDCC3, LRRN1, NCAN, PPP1R17, SLIT1, APC2, CRABP1, HOXB1, NEUROD4, SPSB4, RCOR2, CHRNA4, RHBDL3, AE000660.21, DPYSL5, RP4-785J1.1, AJ239318.1,
CDH20, RP11-646E18.3, NNAT, CCDC184, RP11-955H22.4, CRMP1, GRIA2, CTA-221G9.10, LAMP5, GNG3, CTNND2, FAM181A, ATP1A3, CAMKV, C6orf118, GAS2L1P1, OR5B12, DLL3, BSN, STMN2, SEPTIN3, GDAP1L1, KIF5A, HRH3, CELSR2,
RP11-787P24.2, DNER, PCBP4, TRAV37, MGAT5B, GPC2, DPYSL4, KIF5C, CNTN2, P2RX3, APLP1, TMEM151B, PAX6, ADGRA1, NHLH1, SUMO2P12, IGFBPL1, LHX5, GTF2F2P2, NSG2, NEFL, NPPB, FNDC5, ENO2, EFNB3,
PLPPR3, PRSS3P2, TMEM132B, DRD2, MEX3A, SORCS3, SBK1, PRR36, LINGO1, MYT1, DBET, CADM4, NKAIN1, ELAVL3, ELAVL4, RAB6B, ECEL1, SALL2, PCDH8, MAP6, LHX3, SEZ6L2, GREB1, SCRT1, ZBTB12,
FTH1P9, RP11-461O14.3, ACTL6B, SYT2, SCRT2, FIMP1, KIF1A, WNT7A, FBLL1, STMN4, NCAM1, TUBB3, MSI1, RP11-59D5__B.3, CELSR3, VSTM2L, IRX3, PHF21B, ASTN1, SEMA5B, MEIS3, GAP43, CELF3, ST8SIA2, FABP7,
RFX4, FGFBP3, NYAP1, BRSK1, PPFIA4, BTBD17, TAGLN3, DCX, ZNRF4, SOX3, MAPK8IP2, FAM171A2, PIANP, NTN1, AC106901.1, RP11-472G23.3, VANGL2, LLGL1, FAM131B, NKAIN4, SNAP25, DCC, TUBB2B, CRB2, HSPA8P6,
MAP2, CERS1, TMEM196, CSPG5, DISP3, MACROH2A2, SV2A, BRSK2, NEUROG2, NACAD, PTPRZ1, MSANTD3-TMEFF1, AC004004.2, ARK2C, CACNG7, B4GALNT4, TMEM59L, GPR62, TUBB4A, CACHD1, POU3F3, TMEFF1, ARHGAP33, MPP2, ARNT2,
KCNC1, RGS8, RP11-344E13.1, HES5, CFC1B, KCNQ2, ELAVL2, CDK5R1, ADGRB2, BEX1, PLXNA1, KLHDC8A, TTYH1, FGF11, RP11-5A11.2, NES, HILPDA, TLCD3B, SLC1A2, NBPF21P, LL0XNC01-37G1.2, CASKIN1, ELL2P3, MAGEL2, ASIC4,
MEX3B, ANKRD13B, GDF1, CACNG4, PTPRS, KRTAP19-5, TMSB15A, CDKN1C, MLLT11, OBSL1, RP11-263I1.1, IGLON5, ZMYM3, SOX4, TRAPPC13P1, SYT4, TBC1D16, LRRC4B, EIF1P4, MAPT, TUBA1A, NKX6-1, SOX1, SHISA7, HS6ST1,
ARVCF, NLGN2, KIF3C, TAFA5, SDK2, PAX2, TEX44, RAB3A, UNCX, CDH4, RND2, RP11-380I10.3, OLIG3, RGMA, GAD1, PTPN5, SRRM4, SLC6A5, POU3F2, GDF3, USP11, ELFN1, FZD2, SLC2A1, SOX12,
DVL2, HCN4, PALM, IRX1, FADS2, SYT11, RAB3C, PNMA2, PAK5, OR4T1P, EFS, ENO1, AGRN, MYL6B, PNMA8A, SLC32A1, CTC-352P4.1, PRSS1, MAST1, FBXO2, CNTFR, TMEM132A, IGF2BP1, CBX1, FAM219A,
VXN, WDR54, IGFBP2, NAT14, PJA1, HMGN2P26, OR2L1P, KCNN1, ZNF423, MAGED4B, LIN28B, RP11-216N14.5, SALL1, ASPNAT, NIPSNAP1, AP000351.3, RP11-629O1.4, SMO, PFKFB4, DLG4, GAL3ST3, MAPK8IP1, GAREM2, RP3-403A15.5, ISYNA1
